Disease: Kohlschutter-Tonz syndrome
Species: Mus musculus
Database: Alliance of Genome Resources disease annotations
Description: A syndrome characterized by severe global developmental delay, early-onset intractable seizures, spasticity, and amelogenesis imperfecta that has material basis in homozygous or compound heterozygous mutation in ROGDI on chromosome 16p13.3.
Identifier: DOID:0111668
Synonyms: amelocerebrohypohidrotic syndrome; epilepsy and yellow teeth; epilepsy-dementia-amelogenesis imperfecta; epilepsy-dementia-amelogenesis imperfecta syndrome; epilepsy, dementia, and amelogenesis imperfecta; Kohlschutter's syndrome
Parent terms: is a autosomal recessive disease; is a dementia; is a epilepsy; is a amelogenesis imperfecta; is a syndrome
Evidence codes: IEA electronic annotation; TAS traceable author statement

Associated genes (18):
- 4933405O20Rik (RIKEN cDNA 4933405O20 gene): implicated via orthology, IEA based on Idh3g (Dme)
- Glra1 (glycine receptor, alpha 1 subunit): implicated via orthology, IEA based on GluClα (Dme)
- Glra2 (glycine receptor, alpha 2 subunit): implicated via orthology, IEA based on GluClα (Dme)
- Glra3 (glycine receptor, alpha 3 subunit): implicated via orthology, IEA based on GluClα (Dme)
- Glra4 (glycine receptor, alpha 4 subunit): implicated via orthology, IEA based on GluClα (Dme)
- Glrb (glycine receptor, beta subunit): implicated via orthology, IEA based on GluClα (Dme)
- Grin1 (glutamate receptor, ionotropic, NMDA1 (zeta 1)): implicated via orthology, IEA based on Nmdar1 (Dme)
- Grin2a (glutamate receptor, ionotropic, NMDA2A (epsilon 1)): implicated via orthology, IEA based on Nmdar2 (Dme)
- Grin2b (glutamate receptor, ionotropic, NMDA2B (epsilon 2)): implicated via orthology, IEA based on Nmdar2 (Dme)
- Grin2c (glutamate receptor, ionotropic, NMDA2C (epsilon 3)): implicated via orthology, IEA based on Nmdar2 (Dme)
- Grin2d (glutamate receptor, ionotropic, NMDA2D (epsilon 4)): implicated via orthology, IEA based on Nmdar2 (Dme)
- Idh3g (isocitrate dehydrogenase 3 (NAD+), gamma): implicated via orthology, IEA based on Idh3g (Dme)
- Rogdi (rogdi homolog): implicated via orthology, IEA based on RAV2 (Sce), ROGDI (Hsa) | implicated, TAS (Rogdi<tm1.2Ics>) PMID:38172607
- Slc13a2 (solute carrier family 13 (sodium-dependent dicarboxylate transporter), member 2): implicated via orthology, IEA based on Indy (Dme)
- Slc13a5 (solute carrier family 13 (sodium-dependent citrate transporter), member 5): implicated via orthology, IEA based on Indy (Dme)
- Slc17a6 (solute carrier family 17 (sodium-dependent inorganic phosphate cotransporter), member 6): implicated via orthology, IEA based on VGlut1 (Dme)
- Slc17a7 (solute carrier family 17 (sodium-dependent inorganic phosphate cotransporter), member 7): implicated via orthology, IEA based on VGlut1 (Dme)
- Slc17a8 (solute carrier family 17 (sodium-dependent inorganic phosphate cotransporter), member 8): implicated via orthology, IEA based on VGlut1 (Dme)
